Organism: Danio rerio
Source: Gene Ontology annotations
Aspect: molecular function
Evidence codes: IBA biological aspect of ancestor; IEA electronic annotation

Genes annotated directly (5):
- st6galnac: enables, IEA
- st6galnac2: enables, IEA
- st6galnac5a: enables, IBA
- st6galnac5b: enables, IBA
- st6galnac1.1: enables, IEA; IBA

GO term: alpha-N-acetylgalactosaminide alpha-2,6-sialyltransferase activity
Catalysis of the reaction: CMP-N-acetylneuraminate + glycano-(1->3)-(N-acetyl-alpha-D-galactosaminyl)-glycoprotein = CMP + glycano-[(2->6)-alpha-N-acetylneuraminyl]-(N-acetyl-D-galactosaminyl)-glycoprotein.
Identifier: GO:0001665
Parent terms: is a sialyltransferase activity
